# hsa-miR-346

Organism: Homo sapiens
Source: Harmonizome dataset TargetScan Predicted Conserved microRNA Targets
Set type: microRNA
Association: target gene-microRNA associations predicted using conserved miRNA seed sequences
Measurement: association by computational motif search

microRNA 346. microRNAs (miRNAs) are short (20-24 nt) non-coding RNAs that are involved in post-transcriptional regulation of gene expression in multicellular organisms by affecting both the stability and translation of mRNAs. miRNAs are transcribed by RNA polymerase II as part of capped and polyadenylated primary transcripts (pri-miRNAs) that can be either protein-coding or non-coding. The primary transcript is cleaved by the Drosha ribonuclease III enzyme to produce an approximately 70-nt stem-loop precursor miRNA (pre-miRNA), which is further cleaved by the cytoplasmic Dicer ribonuclease to generate the mature miRNA and antisense miRNA star (miRNA*) products. The mature miRNA is incorporated into a RNA-induced silencing complex (RISC), which recognizes target mRNAs through imperfect base pairing with the miRNA and most commonly results in translational inhibition or destabilization of the target mRNA. The RefSeq represents the predicted microRNA stem-loop. [provided by RefSeq, Sep 2009] (NCBI Entrez Gene Database, 442911)

Genes (139):
- PAK1IP1 (PAK1 interacting protein 1)
- ERLEC1 (endoplasmic reticulum lectin 1)
- AGO2 (argonaute RISC catalytic component 2)
- CSNK1D (casein kinase 1 delta)
- SRSF10 (serine and arginine rich splicing factor 10)
- PPIL6 (peptidylprolyl isomerase like 6)
- IL20RA (interleukin 20 receptor subunit alpha)
- SORCS3 (sortilin related VPS10 domain containing receptor 3)
- KCNC4 (potassium voltage-gated channel subfamily C member 4)
- NCOA7 (nuclear receptor coactivator 7)
- CCSAP (centriole, cilia and spindle associated protein)
- PTPN5 (protein tyrosine phosphatase non-receptor type 5)
- ABCG4 (ATP binding cassette subfamily G member 4)
- PDZD4 (PDZ domain containing 4)
- ZNF664 (zinc finger protein 664)
- GID8 (GID complex subunit 8 homolog)
- NFAM1 (NFAT activating protein with ITAM motif 1)
- AP5M1 (adaptor related protein complex 5 subunit mu 1)
- BCL6 (BCL6 transcription repressor)
- CHST15 (carbohydrate sulfotransferase 15)
- GSK3B (glycogen synthase kinase 3 beta)
- LIMD2 (LIM domain containing 2)
- ZNF362 (zinc finger protein 362)
- FAM131A (family with sequence similarity 131 member A)
- SZRD1 (SUZ RNA binding domain containing 1)
- NXPH1 (neurexophilin 1)
- SHANK2 (SH3 and multiple ankyrin repeat domains 2)
- FBXL2 (F-box and leucine rich repeat protein 2)
- ATP8B4 (ATPase phospholipid transporting 8B4 (putative))
- HDX (highly divergent homeobox)
- SPRYD7 (SPRY domain containing 7)
- ENTPD1 (ectonucleoside triphosphate diphosphohydrolase 1)
- SFRP4 (secreted frizzled related protein 4)
- CPSF7 (cleavage and polyadenylation specific factor 7)
- MMP24 (matrix metallopeptidase 24)
- RDX (radixin)
- NODAL (nodal growth differentiation factor)
- PPP1R9B (protein phosphatase 1 regulatory subunit 9B)
- MMD2 (monocyte to macrophage differentiation associated 2)
- CARNS1 (carnosine synthase 1)
- TRAF4 (TNF receptor associated factor 4)
- CNNM1 (cyclin and CBS domain divalent metal cation transport mediator 1)
- RIMS2 (regulating synaptic membrane exocytosis 2)
- LHX6 (LIM homeobox 6)
- NMT1 (N-myristoyltransferase 1)
- TSC22D4 (TSC22 domain family member 4)
- GABRG1 (gamma-aminobutyric acid type A receptor subunit gamma1)
- OSER1 (oxidative stress responsive serine rich 1)
- STX1B (syntaxin 1B)
- NALF2 (NALCN channel auxiliary factor 2)
- PAFAH2 (platelet activating factor acetylhydrolase 2)
- IER5 (immediate early response 5)
- KIF5C (kinesin family member 5C)
- LIMCH1 (LIM and calponin homology domains 1)
- LRP6 (LDL receptor related protein 6)
- NLGN2 (neuroligin 2)
- SAMD12 (sterile alpha motif domain containing 12)
- HES7 (hes family bHLH transcription factor 7)
- NCDN (neurochondrin)
- ZNF526 (zinc finger protein 526)
- CADM3 (cell adhesion molecule 3)
- ATF7 (activating transcription factor 7)
- FGF7 (fibroblast growth factor 7)
- NDST1 (N-deacetylase and N-sulfotransferase 1)
- ZNF609 (zinc finger protein 609)
- COL2A1 (collagen type II alpha 1 chain)
- SLC29A4 (solute carrier family 29 member 4)
- MBNL1 (muscleblind like splicing regulator 1)
- PHLDB2 (pleckstrin homology like domain family B member 2)
- PRRC2B (proline rich coiled-coil 2B)
- CAMK2N2 (calcium/calmodulin dependent protein kinase II inhibitor 2)
- CCNL1 (cyclin L1)
- RAPGEF1 (Rap guanine nucleotide exchange factor 1)
- ZZEF1 (zinc finger ZZ-type and EF-hand domain containing 1)
- CALN1 (calneuron 1)
- NACC2 (NACC family member 2)
- KLF4 (KLF transcription factor 4)
- KIF1B (kinesin family member 1B)
- KCMF1 (potassium channel modulatory factor 1)
- AJAP1 (adherens junctions associated protein 1)
- EPB41L1 (erythrocyte membrane protein band 4.1 like 1)
- ASB6 (ankyrin repeat and SOCS box containing 6)
- UHRF1 (ubiquitin like with PHD and ring finger domains 1)
- ANTXR1 (ANTXR cell adhesion molecule 1)
- MASP1 (MBL associated serine protease 1)
- NRARP (NOTCH regulated ankyrin repeat protein)
- ZC3H12C (zinc finger CCCH-type containing 12C)
- ACVR2B (activin A receptor type 2B)
- ZNF148 (zinc finger protein 148)
- LIF (LIF interleukin 6 family cytokine)
- KMT2D (lysine methyltransferase 2D)
- NFIB (nuclear factor I B)
- SMAD4 (SMAD family member 4)
- TMEM169 (transmembrane protein 169)
- MTMR3 (myotubularin related protein 3)
- ELK4 (ETS transcription factor ELK4)
- SCML4 (Scm polycomb group protein like 4)
- KPNA6 (karyopherin subunit alpha 6)
- KDM4A (lysine demethylase 4A)
- SPRY3 (sprouty RTK signaling antagonist 3)
- DGKG (diacylglycerol kinase gamma)
- GPX4 (glutathione peroxidase 4)
- NEUROG2 (neurogenin 2)
- CA7 (carbonic anhydrase 7)
- CNOT2 (CCR4-NOT transcription complex subunit 2)
- RBFOX2 (RNA binding fox-1 homolog 2)
- TUFT1 (tuftelin 1)
- SIX3 (SIX homeobox 3)
- TP53INP2 (tumor protein p53 inducible nuclear protein 2)
- SNRK (SNF related kinase)
- CACNA1I (calcium voltage-gated channel subunit alpha1 I)
- ATG2B (autophagy related 2B)
- PPP1R16B (protein phosphatase 1 regulatory subunit 16B)
- UNC5C (unc-5 netrin receptor C)
- POLR2F (RNA polymerase II, I and III subunit F)
- ARSB (arylsulfatase B)
- POU2F1 (POU class 2 homeobox 1)
- PTCHD1 (patched domain containing 1)
- TEAD1 (TEA domain transcription factor 1)
- KSR2 (kinase suppressor of ras 2)
- KPNA4 (karyopherin subunit alpha 4)
- MYO5A (myosin VA)
- MAP3K2 (mitogen-activated protein kinase kinase kinase 2)
- RERE (arginine-glutamic acid dipeptide repeats)
- ETV6 (ETS variant transcription factor 6)
- SOX12 (SRY-box transcription factor 12)
- ANKRD52 (ankyrin repeat domain 52)
- RIMKLA (ribosomal modification protein rimK like family member A)
- TBC1D13 (TBC1 domain family member 13)
- SP7 (Sp7 transcription factor)
- FSTL4 (follistatin like 4)
- PIK3R3 (phosphoinositide-3-kinase regulatory subunit 3)
- SMAD3 (SMAD family member 3)
- IGF1R (insulin like growth factor 1 receptor)
- GTPBP1 (GTP binding protein 1)
- BNC2 (basonuclin zinc finger protein 2)
- IGF2BP1 (insulin like growth factor 2 mRNA binding protein 1)
- KLHL18 (kelch like family member 18)
- CREB1 (cAMP responsive element binding protein 1)

Link: http://www.targetscan.org/cgi-bin/targetscan/vert_70/targetscan.cgi?mirg=hsa-miR-346
